Set: HP_SPINAL_CORD_LESION
Species: Homo sapiens
Database: MSigDB 2026.2.Hs, Human Phenotype Ontology
Description: Spinal cord lesion
Exact source: HP:0100561

Members (52):
- ABCA1 (ATP binding cassette subfamily A member 1)
- ACY1 (aminoacylase 1)
- ALPK3 (alpha kinase 3)
- ARHGAP19 (Rho GTPase activating protein 19)
- B4GAT1 (beta-1,4-glucuronyltransferase 1)
- CCM2 (CCM2 scaffold protein)
- CCNQ (cyclin Q)
- CLP1 (cleavage factor polyribonucleotide kinase subunit 1)
- COG4 (component of oligomeric golgi complex 4)
- CREBBP (CREB binding lysine acetyltransferase)
- CTNNB1 (catenin beta 1)
- DDHD2 (DDHD domain containing 2)
- DDR2 (discoidin domain receptor tyrosine kinase 2)
- DKK1 (dickkopf Wnt signaling pathway inhibitor 1)
- EP300 (EP300 lysine acetyltransferase)
- EXT1 (exostosin glycosyltransferase 1)
- EXT2 (exostosin glycosyltransferase 2)
- FBLN1 (fibulin 1)
- FBXO11 (F-box protein 11)
- FEM1B (fem-1 homolog B)
- FOXF1 (forkhead box F1)
- GLRX5 (glutaredoxin 5)
- HMGA2 (high mobility group AT-hook 2)
- HNRNPK (heterogeneous nuclear ribonucleoprotein K)
- IL11RA (interleukin 11 receptor subunit alpha)
- KDM1A (lysine demethylase 1A)
- KPNA3 (karyopherin subunit alpha 3)
- KRIT1 (KRIT1 ankyrin repeat containing)
- LEMD3 (LEM domain containing 3)
- LRRC7 (leucine rich repeat containing 7)
- MAU2 (MAU2 sister chromatid cohesion factor)
- MBTPS2 (membrane bound transcription factor peptidase, site 2)
- NFIA (nuclear factor I A)
- NOTCH2 (notch receptor 2)
- NOTCH3 (notch receptor 3)
- NRAS (NRAS proto-oncogene, GTPase)
- PDCD10 (programmed cell death 10)
- PIK3CA (phosphatidylinositol-4,5-bisphosphate 3-kinase catalytic subunit alpha)
- POLR1A (RNA polymerase I subunit A)
- RAI1 (retinoic acid induced 1)
- RBM8A (RNA binding motif protein 8A)
- RTN2 (reticulon 2)
- RUNX2 (RUNX family transcription factor 2)
- SETD2 (SET domain containing 2, histone lysine methyltransferase)
- SH2B1 (SH2B adaptor protein 1)
- SLC33A1 (solute carrier family 33 member 1)
- SPARC (secreted protein acidic and cysteine rich)
- TBX6 (T-box transcription factor 6)
- TM2D3 (TM2 domain containing 3)
- UBAP1 (ubiquitin associated protein 1)
- VANGL1 (VANGL planar cell polarity protein 1)
- WASHC5 (WASH complex subunit 5)
